naringenin chalcone
Homo sapiens, DSigDB

Evidence: ChEMBL activity

Targets (1):
- CYP3A4 (cytochrome P450 family 3 subfamily A member 4): Potency 7943.3 nM
